GO term: T cell aggregation
Species: Bos taurus
Database: Gene Ontology annotations
Description: The adhesion of one T cell to one or more other T cells via adhesion molecules.
Identifier: GO:0070489
Synonyms: T lymphocyte aggregation; T-cell aggregation; T-lymphocyte aggregation
Parent terms: is a lymphocyte aggregation
Aspect: biological process
Evidence codes: IEA electronic annotation; ISS sequence or structural similarity

Genes annotated directly (1):
- MSN (moesin): involved in, ISS; IEA
